# malignant spindle cell melanoma

Organism: Homo sapiens
Source: Harmonizome dataset DISEASES Text-mining Gene-Disease Association Evidence Scores
Set type: disease
Association: gene-disease associations from automated text-mining of biomedical literature
Measurement: association by text-mining

A melanoma that is most commonly located_in sun-exposed skin and results_in_formation_ of spindle-like shaped cells that have a high recurrence rate even with treatment. (Human Disease Ontology, DOID_3162)

Genes (67):
- MLANA (melan-A)
- FOXO4 (forkhead box O4)
- SOX10 (SRY-box transcription factor 10)
- TYR (tyrosinase)
- PMEL (premelanosome protein)
- MITF (melanocyte inducing transcription factor)
- NGFR (nerve growth factor receptor)
- CD34 (CD34 molecule)
- MAPK8IP1 (mitogen-activated protein kinase 8 interacting protein 1)
- RREB1 (ras responsive element binding protein 1)
- KDM4B (lysine demethylase 4B)
- CD68 (CD68 molecule)
- SYNM (synemin)
- ANO7L1 (anoctamin 7 like 1 (pseudogene))
- S100A6 (S100 calcium binding protein A6)
- MAP2K2 (mitogen-activated protein kinase kinase 2)
- ENO2 (enolase 2)
- MYOG (myogenin)
- MXI1 (MAX interactor 1, dimerization protein)
- SOX5 (SRY-box transcription factor 5)
- WT1 (WT1 transcription factor)
- MYOD1 (myogenic differentiation 1)
- ARTN (artemin)
- NRP2 (neuropilin 2)
- SLURP1 (secreted LY6/PLAUR domain containing 1)
- CSPG4 (chondroitin sulfate proteoglycan 4)
- NES (nestin)
- TLE1 (TLE family member 1, transcriptional corepressor)
- S100A1 (S100 calcium binding protein A1)
- CDKN1C (cyclin dependent kinase inhibitor 1C)
- CALD1 (caldesmon 1)
- FOXD3 (forkhead box D3)
- MAGEA4 (MAGE family member A4)
- CDKN2D (cyclin dependent kinase inhibitor 2D)
- EZR (ezrin)
- KIT (KIT proto-oncogene, receptor tyrosine kinase)
- ASNS (asparagine synthetase (glutamine-hydrolyzing))
- S100A2 (S100 calcium binding protein A2)
- IGF2 (insulin like growth factor 2)
- CCNA1 (cyclin A1)
- MAGEA1 (MAGE family member A1)
- S100B (S100 calcium binding protein B)
- CDH2 (cadherin 2)
- ANO1 (anoctamin 1)
- EWSR1 (EWS RNA binding protein 1)
- GNAQ (G protein subunit alpha q)
- SRY (sex determining region Y)
- S100P (S100 calcium binding protein P)
- MYB (MYB proto-oncogene, transcription factor)
- GAP43 (growth associated protein 43)
- B3GAT1 (beta-1,3-glucuronyltransferase 1)
- PAX7 (paired box 7)
- ANPEP (alanyl aminopeptidase, membrane)
- TRAF6 (TNF receptor associated factor 6)
- ERCC5 (ERCC excision repair 5, endonuclease)
- HBA1 (hemoglobin subunit alpha 1)
- MCAM (melanoma cell adhesion molecule)
- GNA11 (G protein subunit alpha 11)
- HBA2 (hemoglobin subunit alpha 2)
- NRAS (NRAS proto-oncogene, GTPase)
- CDKN2A (cyclin dependent kinase inhibitor 2A)
- SMO (smoothened, frizzled class receptor)
- S100A4 (S100 calcium binding protein A4)
- XPA (XPA, DNA damage recognition and repair factor)
- SOX9 (SRY-box transcription factor 9)
- ETS1 (ETS proto-oncogene 1, transcription factor)
- KRAS (KRas proto-oncogene, GTPase)
